regulation of protein import into nucleus
Xenopus laevis, Gene Ontology annotations

Any process that modulates the frequency, rate or extent of movement of proteins from the cytoplasm to the nucleus.

Identifier: GO:0042306
Synonyms: regulation of protein import into cell nucleus; regulation of protein transport from cytoplasm to nucleus; regulation of protein-nucleus import
Parent terms: is a regulation of intracellular protein transport; is a regulation of nucleocytoplasmic transport; is a regulation of protein localization to nucleus
Regulates: regulates protein import into nucleus
Child terms with annotated genes: positive regulation of protein import into nucleus (4); negative regulation of protein import into nucleus (1)
Aspect: biological process
Evidence codes: ISS sequence or structural similarity

Shown not to apply (1):
tpr.S

Further genes annotated to more specific terms (5):
mdfic.S pik3r1.S tpr.S zic1.S zpr1.L
